chemical compound accumulation: increased (iron molecular entity)
Saccharomyces cerevisiae S288C, Saccharomyces Genome Database phenotype annotations

Parent terms: is a chemical compound accumulation: increased

Genes whose perturbation gives this phenotype (12):
- ACO1 (aconitate hydratase ACO1): null, classical genetics, mitochondrial accumulation of iron is greatly elevated during exponential growth; total cellular iro PMID:20858222
- ATM1 (ATP-binding cassette Fe/S cluster precursor transporter ATM1): null, classical genetics, mitochondria contain increased levels of free iron (not associated with heme or iron-sulfur proteins PMID:9428742
- CAB1 (pantothenate kinase): reduction of function, classical genetics, permissive temperature (28°C), 2-fold increase in iron content compared to wt PMID:33396642
- CCC1 (Ccc1p): null, classical genetics, increased cytosolic iron levels as measured by cytosolic gentisate 1,2-dioxygenase activity (c-GDO) PMID:24798331
- ISA1 (Fe-binding Fe/S cluster assembly protein ISA1): null, classical genetics, mitochondrial iron content is 8-fold elevated and total cellular iron content is 3-fold elevated PMID:10805735
- ISA2 (Isa2p): null, classical genetics, mitochondrial iron content is 8-fold elevated and total cellular iron content is 3-fold elevated PMID:10805735
- ISU1 (iron-binding protein ISU1): reduction of function, classical genetics, increase in mitochondrial iron content, relative to wild-type cells PMID:14741370
- MMT1 (Mmt1p): overexpression, classical genetics, increased cellular iron levels as measured by ICP-OES PMID:24798331; overexpression, classical genetics, increased cytosolic iron levels as measured by cytosolic gentisate 1,2-dioxygenase activity (c-GDO) PMID:24798331
- MTM1 (Mtm1p): null, classical genetics, increased mitochondrial iron accumulation PMID:12890866
- NCR1 (sphingolipid transporter): null, classical genetics, post-diauxic shift, accumulation of iron in respiratory cells (post-diauxic shift) PMID:37047194
- PIF1 (DNA helicase PIF1): null, classical genetics, mitochondrial accumulation of iron is greatly elevated during exponential growth; total cellular iro PMID:20858222
- YFH1 (ferroxidase): null, classical genetics, galactose-containing, iron-rich media, 2-fold increase in cellular iron content and 10-fold increase in mitochondrial iron content PMID:9180083; null, classical genetics, 8-fold increase in mitochondrial iron content, relative to wild-type cells PMID:9271239; null, classical genetics, 12-fold increase in mitochondrial iron content, relative to wild-type cells PMID:9271239
